Organism: Homo sapiens
Source: ChEA3 tissue library, retina
Content: genes co-expressed with the factor in samples of this tissue

Co-expressed genes (300):
RITA1, RPP25L, TMUB1, NUDT22, COMMD5, NADK, ZC3H3, YIF1A, SMPD2, THAP4, HSF1, HYAL3, AGTRAP, CORO1B, GLI4, AP5Z1, CCDC71, IL17RC, BAK1, TMEM150A, TMEM115, MAPKAPK3, MAF1, SKIC2, ALKBH4,
AGPAT2, ST6GALNAC4, IPO4, RPS6KB2, INTS5, DOLK, ZNF282, MAP3K11, SCRIB, SLC52A2, GFUS, MRPS2, ZFPL1, SLC33A2, B3GALT6, NCKAP5L, SND1, ARAP1, PTDSS2, RNF123, NSMF, MRPL2, ZNF593, KIAA2013, HS1BP3,
B4GALT7, CYB561D2, ACADS, GPX1, MRPL37, HGH1, DDOST, SYNGR2, MOSPD3, IRF5, TMEM185B, GRHPR, ZNRD2, COA4, ABCB8, CRAT, CTDSP1, MON1A, CPTP, SSNA1, HMGXB3, SHARPIN, GALE, SDF4, DNAJC30,
SLC67A1, PARS2, TM9SF1, ATG2A, KTI12, AP5B1, TADA3, TPRA1, APEH, NOC4L, SLC2A8, PAOX, HOMER3, TRAF7, FAM174C, APRT, RNPEPL1, MROH1, MTX1, MEPCE, FAM86C1P, NR1H3, FPGS, FBXW5, UBXN1,
PGAP6, KRABD3, PHLDB3, CPLANE2, LYPLA2, SEC13, RELA, XKR8, SCYL1, TMEM129, LMAN2, EXOC3, UNC93B1, CCDC74A, SLC35B2, AGAP3, BRAT1, FUOM, RPS28, NME4, AKT1S1, UROD, MAN1B1, SLC66A1, GMPPB,
TMCO4, RGS14, PARP3, BCAR1, NOL6, RPL29, SNAP47, STK16, PPM1M, ABHD11, MOGS, SSH3, VPS37B, MTMR14, SUMF2, ASB6, SNAPC2, RPN1, ISOC2, SSU72, RPLP1, SLC25A39, RER1, ANO7, SIGMAR1,
TMEM161A, ELOVL1, SLC35C1, TMEM250, LSM10, GBA1, DCPS, SRA1, UAP1L1, FAM53A, GNPDA1, MEN1, ANAPC2, NUDT18, CYREN, PRKCSH, RABL6, TBC1D13, TMEM223, PHPT1, GPAA1, EXOSC4, INTS11, SLC27A4, DPAGT1,
SURF1, THAP3, WDR46, PTPA, CC2D1B, AKR7A2, MUL1, INTS1, WDR81, GALK1, SRM, RTKN, FIBP, ORMDL2, DGKQ, TMEM179B, ACAA1, PGLS, RPS2P5, TBC1D9B, ALG3, GNB2, GAK, EPS8L2, POR,
NAIF1, EEF1D, JOSD2, SLC35E4, NOA1, CAPN1, TYSND1, TSPAN4, BRMS1, EEFSEC, ANKS6, POLL, OGFOD2, FAM234A, PPP1CA, SURF4, YIPF2, DNAAF5, MAEA, SCAMP3, STYXL1, SPNS1, FBXL9P, SHB, HPS1,
GSDMD, ACAD9, TUT1, TEN1, PSMB8, MAP2K2, GCAT, MVB12A, SIX5, URM1, ATOX1, CERS2, COMT, TSPO, RPL12, RHOD, UNC45A, MPG, NAPRT, ABHD17A, TEAD4, SLC39A1, CCDC61, FBXO6, SPATA20,
SF3A2, PLEKHM2, ADAM15, PCNX3, NELFB, RNASE10, COPE, POLD2, C8orf82, ZNF777, RFXANK, RILP, TMEM102, FKBPL, STIMATE, ZBTB17, PIGT, DAGLA, NTMT1, RNH1, SNAPC4, INPPL1, TMEM240, DGAT1, LRRC41,
PES1, SLC39A13, CNPY3, PSEN2, COASY, ZNF581, PTPN23, TARBP2, LMF2, NAXE, DHX37, INF2, ERF, RPS2, SEC61B, IMP4, GPATCH3, DNPEP, PNPLA6, PHETA1, ATP5MF-PTCD1, TAF6, ATP13A1, ZFTRAF1, TLCD1

Transcription factor: ZNF408 (zinc finger protein 408)
